Organism: Danio rerio
Source: Gene Ontology annotations
Aspect: biological process
Evidence codes: ISS sequence or structural similarity

Genes annotated directly (1):
- atg4b (autophagy related 4B, cysteine peptidase): involved in, ISS

GO term: otolith mineralization completed early in development
The formation of otoliths during embryogenesis with completion in early postembryonic development. Formation occurs by precipitation of specific crystal forms of calcium carbonate around an organic core of extracellular matrix proteins. Otoconia (otoliths) are small (~10 micron) dense extracellular particles present in the otolith end organs of the vertebrate inner ear.
Identifier: GO:0031173
Synonyms: otoconia mineralization; otoconium mineralization
Parent terms: is a otolith mineralization
